Osteoporosis, Postmenopausal
Homo sapiens, Enrichr library DisGeNET

Set type: genes associated with a disease
Resource: https://www.disgenet.org

Genes (54):
IL36A MIR214 NRIP1 HP CAT PTH1R SQOR VDR TNF RAC2 WNT1 IL1RN BMP4 PLCG2 MIR503 ESR1 ESR2 PTH MIR422A CD14 IL1B BEST1 MAPK3 CD34 TNFRSF11B
BRD2 MEG3 BGLAP BTF3P11 RAC1 IL6 REN HIF1A SPP1 TGFB1 ICAM1 TNFSF11 CNR2 RPS5 IBSP MIR27A PTHLH MIR210 ARHGEF3 NPPB ACP5 VEGFA COL1A2 DMD SEMA4D
CALCA IL1A TNFRSF11A NFKB1
